Organism: Homo sapiens
Source: ChEA3 tissue library, hematopoietic
Content: genes co-expressed with the factor in samples of this tissue

Co-expressed genes (300):
MTCYBP21, GXYLT1P1, CTC-422A18.1, AP000445.1, HTR1B, RP11-613H2.1, BUD13P1, PPP1R14BP2, CCNP, RARRES2P9, RP5-1106H14.1, RP11-409O11.3, RPL31P20, LYPD8, ZNF847P, RP11-93K22.1, RP11-108O10.8, RP11-167N4.4, LSM3P4, THA1P, XTBD1P1, TOR1AIP2, ANGPT2, ATP5MC1P8, HTATSF1P2,
PTBP2, NLGN4Y, KNOP1P2, WI2-2118C23.2, GXYLT1P2, GXYLT1P5, RBM17P4, NUTF2P8, CYCSP2, OR5AM1P, PRR13P2, C1orf56, FABP5P2, RPS24P14, DOK6, NFIB, RP11-21M7.2, RP11-747H12.7, MTND2P24, AC002984.2, TSNAX-DISC1, KLHL31, LIN9, ABCC6P1, SULT4A1,
PPP1CB, RP11-302K17.3, PPP4R4, RP11-73E17.3, PJVK, MICOS10P3, FNIP1, MFSD2A, RPL21P44, VMP1, AC104389.32, CSNK2A3, TMEM238L, LLPH, S100A16, RGPD5, TGFB1I1, ZNF680, RP11-787P24.2, RP11-47F1.1, PPP3CA, LRRC7, AC005041.11, CTB-96E2.2, GBP3,
LRRC75A, NDUFAB1P1, EML6, SNRPCP3, EIF2S3, ARL17B, TOMM22P6, MED23, RP11-493E3.2, RP11-342L8.2, SALL4, RSPH14, MAPK6P3, ANP32E, GCNT7, MLLT3, TSHB, RP11-1112G13.3, HCG9P5, RPL36AP48, PRB2, CALM2P2, POU6F1, RPL12P24, TMEM196,
RIC8B, UFSP2, SPMIP2, RPS10P2, RP11-402L5.2, ZBTB8OSP1, PDE8B, RPL23AP20, RP11-578O24.2, VANGL1, CCDC169-SOHLH2, ATP6V1G1P7, CTC-507E2.2, MMEL1, DOCK5, RP11-444E17.6, KCNJ5-AS1, ADCY4, PCDHGA7, SLC2A3, RP11-745A24.1, LRRC8A, ADGRB3, WTAP, FAM227B,
RP5-828K20.1, RPL23, ETV3, SKIL, DAAM1, FAM86B3P, LDHAP4, DRC2, LRP12, MORN3, C10orf71, C1R, ZNF268, C16orf54, SS18, ZNF227, AC003989.3, B3GALT5, RIBC1, CNEP1R1, CD109, TDRD15, PIGR, DYNLT3, SUMO1,
LEPROTL1, RP11-336N8.1, MCTP1, CRYBG2, CYP7B1, AC005077.8, TMEM185A, HECW2, ZNF799, CFTR, RP1-128O3.5, ZG16B, DLEU7, TM4SF1, MATCAP2, ZNF160, RP3-468K18.6, PZP2P, ERN2, PPP1R14BP3, RP11-109N23.5, NPHP3, RP11-66B24.3, IAH1, RPS15AP24,
CACHD1, COQ10BP2, ADSS1, IL6ST, TMEM185AP1, ZNF445, RP11-382B18.3, RP4-682C21.2, KRT18P23, RP11-617J18.1, MPI, DCAF13, CCDC8, USP9YP34, RHOF, BTNL9, MIDEAS, DPF2, RPL7, IFITM3, SHANK3, FTH1P4, DENND5A, DADB-127H9.10, CTD-2206N4.4,
IGHV3-30-2, IGHV3-79, PRB3, RPS7P15, EIF3E, WDR72, OR1C1, ARHGEF15, PDHA2, PSG7, CSNK1A1, HNRNPA1P35, C8orf44, NEK11, FABP4, ERI1, CYTH2, ZNF674, H1-7, PLXDC2, C2, JAK3, KCNK10, PPP1R3B, CHRD,
TMPRSS11CP, DASS-161H22.6, RP3-415N12.1, RPS10P28, TP53BP1, IGSF1, MIPEPP1, LLNLF-187D8.1, ACBD6, C10orf95, RP11-33E24.3, TMEM210, XX-CR54.1, AC005176.2, CYP3A7-CYP3A51P, ATP6V1G2-DDX39B, PIP5K1P2, RGPD6, TSC22D2, TAPBP, TWSG1, HYKK, CWC27, RP11-140L24.4, P2RX3,
PALMD, OR1AB1P, RP11-357G3.1, SULT2A1, DYNC2LI1, DNAJB13, PKHD1, RPL7P9, ZNF324, PEAR1, ACKR5, LDHB, MRGPRE, CLIC4P2, MOGAT1, ATG4A, HSD17B13, AL049794.1, VN1R83P, EFNA1, RP11-29H23.6, KCTD19, KRT18P15, SERINC1, NANOGNB,
FNTB, PZP, DAMA-236L13.19, CTC-232P5.4, OXR1, RP11-463C14.1, SLC31A1P1, RP11-557B9.1, GJB7, SMU1, SLC28A2, FGD5, PAFAH1B2, SOHLH2, THAP12P7, RRP8, CFAP206, CNOT2, PRELP, GPIHBP1, ADAM22, USP49, AC130709.1, AQR, RHOT1

Transcription factor: ZNF223 (zinc finger protein 223)
